Organism: Mus musculus
Source: Enrichr library Allen Brain Atlas
Set type: genes expressed above or below the brain average in a brain structure
Resource: http://www.brain-map.org/

Up-regulated or higher (301):
Aatf, Abat, Acadvl, Acsm5, Adamts12, Adra2b, Aldoc, Amigo2, Amy2b, Angpt1, Aoah, Hap1, Apoa5, Arhgap27, Arhgap36, Arl10, Arl4a, Asb4, Ascl1, Asl, Aspm, Ate1, Atoh1, Atp13a5, Avp,
AW554918, Baiap3, Bub3, C14ORF39, C17ORF80, C1ORF54, C20ORF27, C2ORF57, Cadm1, Calb1, Calb2, Calcr, Camsap1, Caprin2, Cartpt, Cbln4, Ccdc180, Ccdc82, Cd99l2, Cdh1, Cdh2, Cdh5, Cfap100, Cfap52, Clca2,
Clcn5, Cldn5, Clec1b, Clip2, Clu, Cnga4, Cnn2, Cntnap3, Commd8, Coq8b, Creb1, Crh, Ctss, CTSV, CYP2J2, Dcaf7, Ddr1, Derl1, Dlk1, Dnai3, Dnajb9, Donson, Dync2h1, Dynlt4, Ece2,
Ednra, Eef1d, Efcab9, Eml3, Eno4, Entpd1, Epha1, Epm2aip1, Ern1, Erp29, Erp44, Esr1, Esr2, Exosc6, Fads2, Fbxo10, Fcrla, Fgfr3, Fhl1, Fign, Fis1, Fkbp4, Fktn, Foxj1, Frat1,
Frmpd2, Fxyd6, Gabrg1, Gabrg3, Gabrq, Gad2, Gal, Gap43, Gbx2, Gdpd2, Get1, Gja1, Gkap1, Glg1, Glp1r, Glra2, Gnai2, Gnl3l, Gns, Gpc1, Gpc3, Gpld1, Gpr101, Gpr17, Gpr50,
Gpx3, Greb1, Grik1, Grtp1, Gsx1, Gtf2h2, Ngb, Hdac7, Hesx1, Hoxa3, Hsp90b1, Hspa13, Hspa5, Huwe1, Hyou1, Id4, Ilk, Ints8, Irx4, Itgb1, Itgb3, Itih3, Kcna5, Kcnh6, Klhdc8b,
Krt8, L1cam, Lbx1, Lca5, LOC728392, LOC728763, Lrrc36, Ly6h, Ly96, Mageh1, Magel2, Magohb, Mapk15, Marchf7, Mbd6, Mesd, Mlst8, Mtif3, Mttp, Muc15, Myd88, Mzf1, N4bp2, Ncam1, Necab1,
Nenf, Nktr, Nnat, Npb, Npbwr1, Nphp3, Oprk1, Otp, Oxt, P2rx1, Pam, Parp8, Pcbp4, Pcdh17, Pcdh18, Pcsk1, Pcsk1n, Pdgfra, Pdia4, Pdia6, Peg10, Pgd, Pgrmc1, Pgrmc2, Pitpnm1,
Pla2r1, Plxdc2, Podxl2, Pou5f2, Ppm1m, Ppwd1, Prmt2, Prpf4, Prpsap2, Qpctl, Rbbp6, Rbm14, Rcn1, Rcn2, Rdh14, Rhbdd2, Ring1, Rnpc3, Rpl10, Rpl13, Rpl19, Rpl35, Rpn1, Rpn2, Rps12,
Rps2, Rps3, Rreb1, Rsbn1l, RSPH3, Rtl5, Rufy4, Rxfp3, S100pbp, Samd14, Sar1a, Scg2, Scn3a, Sdc2, Sdc3, Sema6c, Sfxn1, Sgsm1, Shc1, Siglecl1, Sim1, Slc13a5, Slc25a13, Slc2a1, Slc37a1,
Slc6a11, Slc9a3, Smad5, Sntb2, Snx33, Sox2, Spag16, Spcs2, Spef2, Spint2, Ssbp4, Stard3nl, Stard4, Sult6b1, Surf4, Tent5a, Th, Tigd2, Timm50, Tm4sf20, Tm7sf3, Tmco1, Tmed3, Tmem176a, Tmem176b,
Tmem209, Tmem212, Tmem41a, Tmpo, Tmx1, Tmx4, Tnpo1, Tom1, Tra2b, Trh, Trib3, Tro, Trp53bp1, Trpv2, Ttll8, UGT2B7, Unc5d, Usp11, Usp29, Vat1, Wsb1, Xbp1, Xirp1, Zcchc12, Zdbf2,
Zmym3

Down-regulated or lower (300):
Arl6ip6, Lrit1, Hoxb9, Rhoh, C1ra, Pank1, Cdx4, Jakmip2, Fbxo27, Lrrc14b, Zc3h4, Dna2, Slc37a4, Acox2, Magea10, Zfp217, Kcnc3, Trdmt1, Dhps, Stat5a, Tex13b, Polr1f, Syngr4, Las1l, Gna13,
Micos10, Gdnf, Plek, Nr4a2, Hpgd, Cldn14, Apobec2, Zbtb11, Krt1, Ccdc85b, Il5ra, Zfand1, Pram1, Nmrk2, CYP2C8, Otc, Csta1, Rgs18, Gpsm3, Atg14, Dio3, C9ORF43, Slc36a3, Chchd5, Mab21l3,
Crygb, Polr2h, KIAA1614, Mlxip, Clec12b, Lrrc56, Rab2b, Fbxo2, Krt36, Faf1, Hspb1, Manea, Anxa1, Hltf, Camk1g, Cnpy1, Cd226, Fanca, F13b, Hao1, Nif3l1, Harbi1, Fpr2, Zfp69, Duoxa2,
Tnni3k, Mcm5, Ddx19a, Tmem170, Asb12, Ldhc, Asf1a, Napsa, Plin3, Sertad3, Ift20, Tirap, Gml, Ccr7, Gfra4, Irf4, Antxr1, Prkag3, Plpp6, Actl7a, Hemk1, Ppie, Sftpa1, Rbpj, Rp1,
Gp9, Cops9, Pofut1, Rara, Mmp2, Zbp1, Kif17, Triml1, Haus3, Igfn1, Apaf1, Syap1, Kcnab3, Prickle3, Tbp, Polh, Rbp7, Ccng2, Ube2b, C6ORF47, Ipo11, Eri2, Ccl1, Ntng2, Epgn,
Krt76, Tmem140, Gpr18, Pgap3, Plekho1, C15ORF48, Prss35, ZNF317, Myo1e, Tmem87a, REN, Snf8, Lama5, Pfkfb1, Ipp, Insc, Slc25a21, Lrba, Prkd2, Or10s1, Tnfsf4, Gcdh, Mrpl21, Cyb5d2, Bloc1s3,
Ikzf5, CCL13, Urb1, pc, C6ORF163, Larp6, Saxo4, Ints6l, Gpr174, Fam124b, Dpp7, Tbc1d22a, Ankrd33, Ddx20, Zfp526, Stab2, Hormad2, Hoxd12, Cela2a, Clip1, Mrpl41, Dcun1d1, Tiprl, Nlrp12, C16ORF93,
Csrp3, Vsig1, Depdc1a, Itgb1bp1, Pgap6, Ubap1, Lactb, Acot9, Alg1, Or2v2, Cd14, Cdkl3, Zfp422, Duox1, C8ORF58, Fhip1a, Slc25a37, Cyp2s1, Gpr150, ZNF616, Hnrnph2, Cdc37, Hyal2, Sigmar1, Ulk4,
Bmp5, Crygd, Ubr7, Mark2, Gpr152, Rassf6, Zik1, Mtpap, Tfdp2, Scx, Sftpd, Cnksr1, Tmc5, Cldn16, Csrnp1, Septin6, Acvr1c, Plk1, CMTM2, Zfp277, Tmem107, Oaz3, Abcd2, Bcl2l13, Trmt2b,
Eno3, C8ORF59, Cyp27b1, Kcnj11, Mindy2, Cfap70, Scgb1a1, Ranbp17, Tiparp, Tk1, Rnf144b, Nfkbid, Spesp1, Lrrc3c, Cyb5rl, Cfap251, Nfkbil1, Blzf1, Rnf19b, Shpk, Tlx3, Snx7, Caln1, Il1rapl2, Vsig8,
Siah2, C8ORF82, Tbx19, Bpifc, Ranbp6, Fbxl14, Prrg4, Clic3, F9, C3ORF30, Nol8, Cdc42bpb, Asgr1, Atp6v1g3, Ecm2, Arid4b, Atp8b1, Bri3, Nrn1l, Cln8, B3galt4, Gins3, CCT8L2, Hspb6, Marchf10,
Coq6, Snap23, Ocstamp, Vti1a, Lig4, Zbtb43, Nr6a1, Wdr44, H2aj, Suclg2, Sox30, SLC22A25, Tpx2, Agmat, Dmrta1, Lcp2, Or2c1, Mcts1, Cby2, Acot1, Arhgap15, Mageb5, Pdzd8, Asb1, Glrx3

Gene list: paraventricular nucleus, dorsal part
